# biliary atresia

Organism: Caenorhabditis elegans
Source: Alliance of Genome Resources disease annotations
Evidence codes: IEA electronic annotation

A cholestasis characterized by blockage of the ducts that carry bile from the liver to the gallbladder.

Associated genes (17):
- add-1 (Adducin-related protein 1;Class II aldolase/adducin N-terminal domain-containing protein): implicated via orthology, IEA based on add3a (Dre)
- add-2 (Adducin-related protein 2;Class II aldolase/adducin N-terminal domain-containing protein): implicated via orthology, IEA based on add3a (Dre)
- C53D5.5 (Gamma-glutamyltranspeptidase 1): marker via orthology, IEA based on GGT1 (Hsa)
- daf-18 (Phosphatidylinositol 3,4,5-trisphosphate 3-phosphatase and dual-specificity protein phosphatase daf-18): marker via orthology, IEA based on PTEN (Hsa)
- H14N18.4 (Gamma-glutamyltranspeptidase 1): marker via orthology, IEA based on GGT1 (Hsa)
- mlt-11 (Papilin): marker via orthology, IEA based on SPINT1 (Hsa)
- piit-1 (BPTI/Kunitz inhibitor domain-containing protein): marker via orthology, IEA based on SPINT1 (Hsa)
- T03D8.6 (Gamma-glutamyltransferase;Gamma-glutamyltranspeptidase 1): marker via orthology, IEA based on GGT1 (Hsa)
- tag-290 (BPTI/Kunitz inhibitor domain-containing protein): marker via orthology, IEA based on SPINT1 (Hsa)
- tra-1 (Sex-determining transformer protein 1): marker via orthology, IEA based on GLI2 (Hsa)
- wrt-1 (Warthog protein 1 N-product): marker via orthology, IEA based on SHH (Hsa)
- wrt-4 (Warthog protein 4 N-product): marker via orthology, IEA based on SHH (Hsa)
- wrt-6 (Warthog protein 6 N-product): marker via orthology, IEA based on SHH (Hsa)
- wrt-7 (Warthog protein 1): marker via orthology, IEA based on SHH (Hsa)
- wrt-8 (Warthog protein 8 N-product): marker via orthology, IEA based on SHH (Hsa)
- Y7A9A.1 (Gamma-glutamyltranspeptidase 1): marker via orthology, IEA based on GGT1 (Hsa)
- ztf-14 (C2H2-type domain-containing protein): marker via orthology, IEA based on GLI2 (Hsa)

Identifier: DOID:13608
Synonyms: atresia of bile duct; congenital biliary atresia; extrahepatic biliary atresia; Familial Extrahepatic Biliary Atresia; idiopathic extrahepatic biliary atresia
Parent terms: is a cholestasis; is a bile duct disease; is a Digestive System Abnormalities
